# tRNA thio-modification

Organism: Nakaseomyces glabratus CBS 138
Source: Gene Ontology annotations
Aspect: biological process
Evidence codes: IEA electronic annotation

The addition a sulfur atom to a nucleotide in a tRNA molecule.

Genes annotated directly (3):
- CAGL0L04026g: acts upstream of or within, IEA
- CAGL0C03784g: acts upstream of or within, IEA
- CAGL0K09416g: acts upstream of or within, IEA

Further genes annotated to more specific terms (1):
- CAGL0H03817g

Identifier: GO:0034227
Synonyms: tRNA thiolation
Parent terms: is a tRNA modification
Child terms with annotated genes: tRNA wobble position uridine thiolation (1)
